# histone H2AXS139 kinase activity

Organism: Homo sapiens
Source: Gene Ontology annotations
Aspect: molecular function
Evidence codes: IDA direct assay; IEA electronic annotation; ISS sequence or structural similarity

Catalysis of the reaction: histone H2AX-serine (position 139) + ATP = histone H2AX-phosphoserine (position 139) + ADP. This reaction is the addition of a phosphate group to the serine residue at position 139 of histone variant H2AX.

Genes annotated directly (3):
- ATM (ATM serine/threonine kinase): enables, ISS; IEA
- ATR (ATR checkpoint kinase): enables, IDA PMID:11673449
- PRKDC (protein kinase, DNA-activated, catalytic subunit): enables, IDA PMID:14627815; IDA PMID:16046194

Identifier: GO:0035979
Parent terms: is a protein serine/threonine kinase activity; is a histone H2AX kinase activity
